Organism: Homo sapiens
Source: ChEA3 tissue library, urinary
Content: genes co-expressed with the factor in samples of this tissue

Co-expressed genes (300):
AP005242.1, OR5BT1P, CEACAM20, RP13-228J13.10, RP11-613H2.1, KRT18P60, RBMY2BP, KRT8P47, GOLGA2P2Y, UBE2Q2P11, DEFB131A, SYNM, RBMY2AP, RP11-231I13.2, SLC39A12, IL21, LMOD1, RP11-98L5.5, RBMY2CP, RBMY2DP, PPP1R2P4, SERPINA15P, AF001550.9, CADM3, RP11-433C9.3,
LMAN1L, RBMY2NP, FAM74A3, UBE2Q2P6, CPLX3, MYL9, OR7E101P, RP11-74M13.6, SEMG1, OR8T1P, RP11-248C1.3, SERTM2, RP11-481L19.3, CSPG4P5, HMGN2P19, RP11-179A10.3, TRGV4, ACSM4, RP11-741G21.1, ATP8A2P1, RP11-342A23.1, RP11-15B24.3, OR8B1P, ANKRD20A18P, RP11-192N10.2,
ITLN2, RP11-454P7.3, RP11-403I13.4, RP1-300I2.3, RAB44, RP11-481L19.2, PAGE2B, KIZ, AL365273.1, CTC-490E21.12, AL135791.1, CICP4, KRTAP5-10, DES, MS4A15, SVIL2P, RP5-944M2.4, SSPN, RP11-686G8.1, OR8B10P, NBPF5P, FBXL22, TRAJ53, NPIPB1P, AC090774.2,
DRC11L, IFITM4P, CTD-2207L17.1, RP11-1221G12.2, MRPL35P2, TRAV8-3, DEFB109A, CTD-2547E10.6, CSPG4, RBMY2EP, TRGV5, RP11-241I20.4, RTP1, TRBV27, NBPF7P, HMGN2P20, OR8B6P, NUP210P3, OR7E13P, RP11-145E5.5, RP11-231C14.6, RP11-672F9.1, RP11-175I6.1, RP1-37E16.12, INHCAP,
FAM90A2P, CIDEC, AC009491.2, RP11-132M7.2, TUBB8P11, RP11-98L12.2, ILK, AC087499.9, SEMG2, RP11-401E9.3, RP11-611L7.2, RP11-478C6.2, RP11-844P9.2, RP11-404P21.9, ZNF512, CCDC150P1, CSAG2, RP11-23J18.1, PRAC2, RAB28P5, FGF10, RP3-370M22.8, DEFB109B, AC016991.1, REREP1Y,
RP11-632K20.2, SRD5A2, RP11-91K8.4, GUSBP6, RRN3P2, OR51C1, RPSAP41, RP11-529I21.2, RP4-809F18.1, RSU1P3, BMS1P3, OR7E12P, UBE2L2, GPR79P, PIK3R6, HMCN2, HSFY2, OSTN, AC005779.2, RP11-506K19.1, RP11-55J15.2, HNRNPA1P76, SHISA6, HCG22, TDH,
RP11-212D3.2, RP11-440I14.4, EVX1, ZNF337, CD99P1, C3orf80, CTC-295J13.3, PTMAP4, GARIN4, CT83, ULK4P1, VIPR2, FAM166AP3, TSGA13, ADAM7, RP11-472I20.5, RP11-303G3.6, ATE1OSP, LDHAL6B, ANOS2P, ARSLP1, ANKFN1, PARP4P3, MBL3P, BLID,
CYP4F24P, AC131097.4, RFPL3S, HTR2A, RP11-12A20.11, HMGN2P30, HCG27, RFPL1, TSSK1B, RP11-212P7.1, ZNF550, PFN1P6, RP11-81A22.5, BCORP1, RP11-551L14.8, FAM90A1, NPY2R, RP11-481A20.10, GOLGA8M, CSPG4P11, CHMP4A, RPL23AP11, MYOT, BMS1P4, ZNF839P1,
H1-12P, TRGV2, RP13-33H18.1, RP11-403P17.5, SIGLEC16, OR52H2P, CH17-13I23.3, RPL23AP1, RPL23AP53, ENPP7P1, RP11-344E13.1, ENPP7P4, OR8A3P, FAM238A, TMEM247, RP11-382B18.5, ZCCHC18, RP11-402G3.3, RP11-69H7.2, RP11-274B21.13, ADAM20P1, AF011889.5, PHF24, ZFP90, ULK4P2,
MALRD1, RP11-848G14.2, SIGLEC17P, PRR13P2, TEX21P, RBMY2KP, SULT1A3, KCNC2, AC243587.1, HMGN2P5, PARGP1, RP11-402G3.5, TMEM256P1, IDSP1, AGAP10P, GPR146, RPL23AP2, AMY1B, RP11-903H12.5, SPDYE18, ANKRD20A9P, TSPY22P, PFN1P4, CCDC192, CXADRP3,
RP4-777O23.3, AC096579.13, C3orf86P, RPL23AP34, ZNF705A, MICD, DUXAP8, RP11-458D21.5, HMGN2P35, RPL7P42, OR5BK1P, STON1-GTF2A1L, FAM91A3P, CSAG1, ARHGEF25, CSPG4P10, RP11-574K11.31, AC129778.2, BP-2189O9.2, HNRNPCP7, KLRA1P, PPP1R2P1, MRPS31P4, RP11-182J1.14, RP11-77K12.5,
EEF1DP7, TBC1D26, OR2C3, RP11-323I15.3, MRPL35P3, CDC42EP3, NLRP3P1, DCP1A, LINC00674, RP11-353N4.5, ACYP2, PDXDC2P, TSLP, C1QTNF9, ZBTB32, RP11-763B22.3, AC009120.3, CASP8AP2, RP11-123K3.4, FAM86HP, MICE, PRICKLE2, AC092835.2, ADH1A, LGALS9DP

Transcription factor: CDX1 (caudal type homeobox 1)
